Organism: Homo sapiens
Source: Enrichr library PFOCR Pathways 2023
Set type: genes read from a pathway figure of a published paper
Resource: https://pfocr.wikipathways.org/

Genes (21):
TEC KIT EZH2 SMO TP53 MTOR IRAK1 BCOR MET FLT3 IDH2 BCL2 CD33 IRAK4 IDH1 IL1RAP CDK9 CXCR4 XPO1 JAK2 DNMT3A

Gene list: PMC7757414 F1
Study: PMC7757414
